spermine transmembrane transport
Macaca mulatta, Gene Ontology annotations

The process in which spermine is transported across a membrane.

Identifier: GO:1903710
Parent terms: is a spermine transport; is a polyamine transmembrane transport
Aspect: biological process
Evidence codes: IEA electronic annotation

Genes annotated directly (1):
- ATP13A2 (ATPase cation transporting 13A2): involved in, IEA
